Phenotype: resistance to chemicals: decreased (protamine)
Species: Nakaseomyces glabratus CBS 138
Database: Candida Genome Database phenotype annotations
Parent terms: is a resistance to chemicals: decreased

Genes whose perturbation gives this phenotype (8):
- RPD3 (histone deacetylase RPD3): null, haploid, classical genetics PMID:33318139
- SPP1 (Spp1p): null, haploid, classical genetics PMID:33318139
- HOS2 (histone deacetylase HOS2): null, haploid, classical genetics PMID:33318139
- GCN5 (histone acetyltransferase GCN5): null, haploid, classical genetics PMID:33318139
- SPT8 (SAGA complex subunit SPT8): null, haploid, classical genetics PMID:33318139
- ADA2 (chromatin-binding transcription regulator ADA2): null, haploid, classical genetics PMID:33318139
- MKS1 (Mks1p): null, haploid, classical genetics PMID:33318139
- CRZ1 (DNA-binding transcription factor CRZ1): null, haploid, classical genetics PMID:33318139
